ATXN1
Homo sapiens, Harmonizome dataset Hub Proteins Protein-Protein Interactions

ataxin 1. The autosomal dominant cerebellar ataxias (ADCA) are a heterogeneous group of neurodegenerative disorders characterized by progressive degeneration of the cerebellum, brain stem and spinal cord. Clinically, ADCA has been divided into three groups: ADCA types I-III. ADCAI is genetically heterogeneous, with five genetic loci, designated spinocerebellar ataxia (SCA) 1, 2, 3, 4 and 6, being assigned to five different chromosomes. ADCAII, which always presents with retinal degeneration (SCA7), and ADCAIII often referred to as the `pure' cerebellar syndrome (SCA5), are most likely homogeneous disorders. Several SCA genes have been cloned and shown to contain CAG repeats in their coding regions. ADCA is caused by the expansion of the CAG repeats, producing an elongated polyglutamine tract in the corresponding protein. The expanded repeats are variable in size and unstable, usually increasing in size when transmitted to successive generations. The function of the ataxins is not known. This locus has been mapped to chromosome 6, and it has been determined that the diseased allele contains 41-81 CAG repeats, compared to 6-39 in the normal allele, and is associated with spinocerebellar ataxia type 1 (SCA1). At least two transcript variants encoding the same protein have been found for this gene. [provided by RefSeq, Jan 2010] (NCBI Entrez Gene Database, 6310)

Link: http://www.ncbi.nlm.nih.gov/gene/6310
Set type: hub protein
Association: protein-hub protein associations from aggregated protein-protein interaction data
Measurement: association by data aggregation

Genes (174):
R3HDM1 NLK OAZ1 MYEF2 DZIP3 CDK6 ARHGAP32 CIRBP ENTPD6 TTC19 ATP1A3 STUB1 SETD2 ZNF488 ST6GALNAC6 KAT5 R3HDM2 HIVEP1 PRRC2B SREBF1 CCNK TRAF2 SIX5 SGMS1 RBFOX1
U2AF2 ANKHD1 NUMBL KIAA1549L CLEC4F NARS1 ZNF804A WASHC2C ATXN2 PRDM1 RCN1 ZSWIM8 HSFX2 ZNF276 SLC51A METTL17 SAR1A CPSF7 MATN2 GSPT1 APBB1 ZCCHC13 BATF2 WNK1 PUM1
PHPT1 PPP6R2 KLF11 MYO18A CRK ZC3H10 UBE2E3 YY1AP1 MTERF4 FHL2 ADCY6 LDB1 GPATCH8 KLHL8 OTX2 ZC3H7B WDFY3 TENT5B PIM2 PSMC3 TENT5A UBE2I BEND2 ITGB4 YWHAZ
RBFOX2 GAPDH SPEN MED15 NCOR1 PQBP1 STAC2 ATXN1L HSFX1 MBP YWHAE IL34 KLHL12 HDAC4 POM121 TOLLIP HPCAL1 GCA CFL1 ZHX3 NCOR2 NR4A1 KCNAB2 AKT1 GMEB2
TOX4 TCAP UBQLN4 ELP5 IPO8 ZHX2 USP7 DNAJA3 FYN UBAP2L TRIM32 CIC ZNF609 ANP32A RNF31 LRSAM1 RPS6KA3 FAM193B VSNL1 USP54 KAT6A PTGDS GCFC2 BTG3 SUGP2
COIL SUPT20H HSPA1A UBE2E1 NUDT21 ACOT7 ZBTB32 PRKACA DCTN3 RAD54L2 RHOXF2 KMT2B ATP6V0D1 MSMO1 UNK CLASRP ACACA FDPS PLEKHA5 EIF1AY RAPGEF4 SREBF2 AHDC1 PEPD ZHX1
EFEMP2 C1orf94 WNK2 TBC1D5 SYBU ATXN1 PRRC2A TRIP6 ATXN2L TCEANC EIF4ENIF1 CST3 RBPMS VSTM2L BRD10 ARID5A DMPK CCDC136 ZYX IRF9 DAZAP2 QRICH1 SMARCC2 FAT4
